Organism: Canis lupus familiaris
Source: Gene Ontology annotations
Aspect: molecular function
Evidence codes: IBA biological aspect of ancestor; IEA electronic annotation

Genes annotated directly (2):
- GYS1 (glycogen synthase 1): enables, IEA; IBA
- GYS2 (glycogen synthase 2): enables, IEA; IBA

GO term: alpha-1,4-glucan glucosyltransferase (UDP-glucose donor) activity
Catalysis of the reaction: [(1->4)-alpha-D-glucosyl](n) + UDP-alpha-D-glucose = [(1->4)-alpha-D-glucosyl](n+1) + H+ + UDP.
Identifier: GO:0004373
Synonyms: glycogen (starch) synthetase activity; glyucogen (starch) synthase activity
Parent terms: is a alpha-1,4-glucan glucosyltransferase (NDP-glucose donor) activity; is a UDP-glucosyltransferase activity
